# 16397240-SuppTable5

Organism: Homo sapiens
Source: Harmonizome dataset GeneSigDB Published Gene Signatures
Set type: PubMedID
Association: gene-PubMedID associations by PubMedID of publication reporting gene signature
Measurement: association by data aggregation

Genes (59):
- ZXDA (zinc finger X-linked duplicated A)
- MTCP1 (mature T cell proliferation 1)
- TRIM65 (tripartite motif containing 65)
- MYCN (MYCN proto-oncogene, bHLH transcription factor)
- CXCL3 (C-X-C motif chemokine ligand 3)
- CAPN13 (calpain 13)
- NKAPL (NFKB activating protein like)
- THSD4 (thrombospondin type 1 domain containing 4)
- TP53AIP1 (tumor protein p53 regulated apoptosis inducing protein 1)
- UNC5A (unc-5 netrin receptor A)
- ZNF568 (zinc finger protein 568)
- DCAF4L1 (DDB1 and CUL4 associated factor 4 like 1)
- ADGRG2 (adhesion G protein-coupled receptor G2)
- SLC34A1 (solute carrier family 34 member 1)
- NOD2 (nucleotide binding oligomerization domain containing 2)
- PRPF39 (pre-mRNA processing factor 39)
- IL2RB (interleukin 2 receptor subunit beta)
- FZD9 (frizzled class receptor 9)
- CLBA1 (clathrin binding box of aftiphilin containing 1)
- GZMK (granzyme K)
- CLN3 (CLN3 lysosomal/endosomal transmembrane protein, battenin)
- MED12L (mediator complex subunit 12L)
- PPM1D (protein phosphatase, Mg2+/Mn2+ dependent 1D)
- CXCL10 (C-X-C motif chemokine ligand 10)
- DGKB (diacylglycerol kinase beta)
- PADI4 (peptidyl arginine deiminase 4)
- LDB2 (LIM domain binding 2)
- UROS (uroporphyrinogen III synthase)
- HS6ST2 (heparan sulfate 6-O-sulfotransferase 2)
- ESPL1 (extra spindle pole bodies like 1, separase)
- HP (haptoglobin)
- PMP2 (peripheral myelin protein 2)
- HMGCLL1 (3-hydroxy-3-methylglutaryl-CoA lyase like 1)
- PDHA2 (pyruvate dehydrogenase E1 subunit alpha 2)
- CD93 (CD93 molecule)
- HAPLN4 (hyaluronan and proteoglycan link protein 4)
- UBE2L6 (ubiquitin conjugating enzyme E2 L6)
- ADGRF5 (adhesion G protein-coupled receptor F5)
- H2BC21 (H2B clustered histone 21)
- SOX10 (SRY-box transcription factor 10)
- DPPA4 (developmental pluripotency associated 4)
- DISP2 (dispatched RND transporter family member 2)
- CDH5 (cadherin 5)
- FABP7 (fatty acid binding protein 7)
- PHACTR4 (phosphatase and actin regulator 4)
- UBE2D3 (ubiquitin conjugating enzyme E2 D3)
- SEMA6B (semaphorin 6B)
- TACSTD2 (tumor associated calcium signal transducer 2)
- MMP11 (matrix metallopeptidase 11)
- GPX3 (glutathione peroxidase 3)
- ZDHHC15 (zDHHC palmitoyltransferase 15)
- FGFR1OP2 (FGFR1 oncogene partner 2)
- CCN4 (cellular communication network factor 4)
- MSR1 (macrophage scavenger receptor 1)
- GPR6 (G protein-coupled receptor 6)
- OR5V1 (olfactory receptor family 5 subfamily V member 1)
- PHLDA1 (pleckstrin homology like domain family A member 1)
- ABCF1 (ATP binding cassette subfamily F member 1)
- AKAP6 (A-kinase anchoring protein 6)

Study: PMID:16397240
Link: http://genesigdb.org/genesigdb/signaturedetail.jsp?signatureId=16397240-SuppTable5
